Organism: Canis lupus familiaris
Source: Gene Ontology annotations
Aspect: molecular function
Evidence codes: IBA biological aspect of ancestor; IEA electronic annotation

Genes annotated directly (4):
- PRCD (photoreceptor disc component): enables, IBA; IEA
- ARR3 (arrestin 3): enables, IEA
- IFT20 (intraflagellar transport 20): enables, IEA
- SPTBN5 (spectrin beta, non-erythrocytic 5): enables, IEA

GO term: opsin binding
Binding to an opsin, any of a group of hydrophobic, integral membrane glycoproteins located primarily in the disc membrane of rods or cones, involved in photoreception.
Identifier: GO:0002046
Parent terms: is a protein binding
